short neck
Mus musculus, Mouse Genome Informatics, Mammalian Phenotype annotations of single-gene genotypes

decreased length of the neck

Identifier: MP:0012721
Synonyms: decreased neck length
Parent terms: is a abnormal neck morphology

Genes whose perturbation gives this phenotype (2):
- Cilk1 (ciliogenesis associated kinase 1): Cilk1<tm1.1Zfu>/Cilk1<tm1.1Zfu> PMID:29098359
- Tbx1 (T-box 1): Tbx1<tm1Pa>/Tbx1<tm1Pa> PMID:11242110
